hemoglobin alpha binding
Mus musculus, Gene Ontology annotations

Binding to a hemoglobin alpha chain.

Identifier: GO:0031721
Parent terms: is a hemoglobin binding
Aspect: molecular function
Evidence codes: IBA biological aspect of ancestor; ISO sequence orthology

Genes annotated directly: enables, IBA; ISO (4):
Hbb-bh1, Hbb-b2, Hbb-b1, Hbb-y
